Ritscher-Schinzel syndrome
Homo sapiens, Rat Genome Database disease ontology annotations

A syndrome characterized by craniofacial (prominent occiputal and forehead, hypertelorism, ocular coloboma, cleft palate), cerebellar (Dandy-Walker malformation, cerebellar vermis hypoplasia) and cardiac (tetralogy of Fallot, atrial and ventricular septal defects) anomalies.

Identifier: DOID:0060565
Synonyms: 3C syndrome; CCC dysplasia; craniocerebellocardiac dysplasia; Dandy-Walker-like malformation with atrioventricular septal defect; RTSC
Parent terms: is a monogenic disease; is a atrial heart septal defect; is a Dandy-Walker syndrome; is a Multiple Abnormalities; is a Craniofacial Abnormalities
Child terms with annotated genes: Ritscher-Schinzel syndrome 1 (1); Ritscher-Schinzel syndrome 2 (2); Ritscher-Schinzel Syndrome 4 (1); Ritscher-Schinzel Syndrome 3 (1)
Evidence codes: EXP inferred from experiment; IAGP association of genotype and phenotype

Genes annotated directly (2):
- WASHC5 (WASH complex subunit 5): EXP from CTD; IAGP from ClinVar PMID:23455931; IAGP from ClinVar PMID:24065355; 3 more
- CCDC22 (CCC complex scaffolding subunit CCDC22): EXP from CTD

Further genes annotated to more specific terms (3):
DPYSL5, VPS35L, DOK7
